magnesium ion transport
Candidozyma auris, Gene Ontology annotations

The directed movement of magnesium (Mg) ions into, out of or within a cell, or between cells, by means of some agent such as a transporter or pore.

Identifier: GO:0015693
Parent terms: is a metal ion transport
Child terms with annotated genes: magnesium ion transmembrane transport (2)
Aspect: biological process
Evidence codes: IEA electronic annotation

Genes annotated directly (3):
- CJI97_005478: acts upstream of or within, IEA
- B9J08_005395: acts upstream of or within, IEA
- B9J08_002950: acts upstream of or within, IEA

Further genes annotated to more specific terms (2):
- B9J08_002836
- B9J08_001162
